# abnormality of the hip bone

Organism: Homo sapiens
Source: Harmonizome dataset GWASdb SNP-Phenotype Associations
Set type: phenotype
Association: gene-phenotype associations by manual GWAS curation
Measurement: genetic association by data aggregation from genome-wide association and other genetic association studies

An abnormality of the hip bone. (Human Phenotype Ontology, HP_0003272)

Genes (24):
- ADGRV1 (adhesion G protein-coupled receptor V1)
- NRG1 (neuregulin 1)
- NR5A2 (nuclear receptor subfamily 5 group A member 2)
- DLG2 (discs large MAGUK scaffold protein 2)
- CTNNBL1 (catenin beta like 1)
- LMX1A (LIM homeobox transcription factor 1 alpha)
- LOC100507377
- PLCL1 (phospholipase C like 1 (inactive))
- CD2AP (CD2 associated protein)
- PHACTR1 (phosphatase and actin regulator 1)
- CNTNAP2 (contactin associated protein 2)
- RBMS3 (RNA binding motif single stranded interacting protein 3)
- KCNH8 (potassium voltage-gated channel subfamily H member 8)
- FGF14 (fibroblast growth factor 14)
- FMN2 (formin 2)
- SAXO1 (stabilizer of axonemal microtubules 1)
- FREM1 (FRAS1 related extracellular matrix 1)
- PPP6C (protein phosphatase 6 catalytic subunit)
- PARD3 (par-3 family cell polarity regulator)
- PRR16 (proline rich 16)
- PHF20L1 (PHD finger protein 20 like 1)
- TUT7 (terminal uridylyl transferase 7)
- ARMS2 (age-related maculopathy susceptibility 2)
- MTMR2 (myotubularin related protein 2)

Link: http://jjwanglab.org/gwasdb/gwasdb2/gwasdb2/go_trait/HP:0003272
